Organism: Homo sapiens
Source: Harmonizome dataset Allen Brain Atlas Adult Human Brain Tissue Gene Expression Profiles
Set type: tissue
Association: gene-tissue associations by differential expression of gene across tissues
Measurement: gene expression by microarray

High expression (716):
C3orf52, CLPSL1, FN1, COL24A1, CCN3, WNT10A, GRB14, PTTG3P, POU3F1, PTTG1, GABRA3, PTTG2, GMIP, GFRA1, MAN1A1, TTC22, CLPSL2, KLHDC7B, LOC100132304, PCDH11Y, COL12A1, CREB3L1, SPRY4, PDIA6, POPDC3,
FEZF2, CLPS, HRK, GGTA1P, CCDC85B, EBF4, HBZ, VSTM1, TMEM200A, GPR63, ADAMTSL3, CCZ1B, WDR86, AP3S1, EFR3A, ATOH7, FARP1, TSHZ2, ASIP, EHF, MISO1, CHRNA1, COPS9, BASP1, SKA3,
GRIK1, SRM, ECPAS, SH3RF1, PPP3R2, PA2G4, NRSN2, GGN, FIBCD1, BID, C3orf70, CHP1, VWC2L, SIRPG, TRPC1, RASGRF1, GSKIP, CD52, CENPW, EFL1, SAMD3, VAV1, PAM16, HIGD2B, VSTM2L,
CSRNP3, CLMB, ASIC2, GRM8, RFC5, ANKRD20A5P, PTPRE, AGMAT, SLC35B4, TPT1P13, C1QL4, DEAF1, DPY19L1, PFN2, R3HDM4, WASL, PRKCI, ARMC9, TMEM191C, PCDH11X, DYRK2, MARK4, C1QL2, MOXD1, VWA5B2,
CFL1, CLSPN, B3GNT4, CALHM6, BBOF1, ZNF771, KCNN2, PNO1, CAP1, LIPC, PCDHB2, CCDC87, ARL15, RTN4RL2, BBLN, PROKR2, CNTNAP5, CACNA1H, PRKCG, PKP2, CNIH2, ODAD3, ZNF517, INCA1, CLIC6,
CASD1, BDNF-AS, RARRES1, WNK4, TOX, LANCL2, CACNA1I, CRYGN, FBXO34, BCAS4, ANKRD33B, KL, FGF13, CHST8, DPM2, CHMP1A, LCN1, HBM, NOS1AP, ITGA4, EPHA6, PCDH1, NDST4, FOXB2, BTC,
SETD3, XYLT1, RAVER2, ITGA8, PRKCA, TNFRSF10B, CDC5L, POU3F3, SOBP, LONRF1, PTPRN2, FLJ22184, FOXD4L4, PTGER3, PRICKLE4, ZDHHC19, TSPAN16, MOB1B, PLPPR3, GRIA3, ZNF184, F12, CALU, BEX5, MYO16,
GPD2, STIM2, TMEM150B, CPZ, RUNX2, ACTB, ACTR3BP2, LOC399815, ASTN2, TOMM34, HNF1B, CHL1, MYCNOS, SNAPC3, LOC100418883, DUSP5P1, APLF, RIIAD1, SULF2, CT47A11, VXN, TMEM191A, TRAF3, PLPPR4, SYN1,
HUNK, TMT1B, TSGA10IP, ZFP64, TIPRL, RAB38, NTS, CALM3, BCL11B, GTF3A, TNFRSF4, FKBP1B, SDCCAG8, DIRAS2, SNUPN, RNF150, HLF, LOC100133211, ARPC2, CCBE1, RFPL3S, NT5C3B, TFAP2C, CFL1P1, CCDC9,
NDUFAF4, MYCL, GRIA1, KPNA3, PHF14, CAPZB, FEV, WIPF3, KPNA2, EFNA3, PEX5L, GPR176, WNT7B, SYNGAP1, FUOM, ACTR2, EPCAM, DAP, PPP2R5C, UTS2, SHISA7, PLPP4, MRPL3, TBC1D8, CABP2,
TLE1, TPO, PRICKLE1, SUSD4, FBRSL1, GDF10, LMBRD2, LOC100130264, ALDOA, ADORA2B, ANHX, KCNQ2, TATDN2, DOCK4, SERGEF, SACK1H, CRMP1, ACTR3B, SKAP1, RFK, BNIP3, TRADD, PCNX3, CORO1C, WNT6,
EPCIP, EPHA7, TEDC1, RHOT1, MMP17, LIMD2, LYPD1, CPNE7, RAB3D, NRP1, IPPK, SPHKAP, CEMIP2, CTXN1, CASKIN1, CST2, PLK2, SERF1B, MXRA5, C16orf46, KIRREL2, SMAP1, POMZP3, PARM1, YWHAE,
MGC72080, SAA2, CACNA1E, WASF1, COPZ2, TRPC4, CCNH, OSBPL7, DCHS1, LOC644794, RITA1, SANBR, SCN3B, PCDHB3, SMPD3, PPP3CB, ZNF648, EFCAB5, CA5BP1, SIPA1L3, KSR2, MAPRE3, SMCR8, CCDC34, LRRC4B,
FAM25A, VPS50, AKIRIN2, KYAT3, ENTPD7, CABP7, MANSC1, IDS, DYNLL1, PPM1E, CARM1, RSPO3, PIERCE1, ADD2, CDH8, CHST9, SLC44A5, HOMER2, C1QTNF12, BRINP1, ALPK1, WBP11P1, EXT1, CISD3, CMAS,
SNTG1, LSP1, PLPPR5, CCL4, LOC100129291, LRRC75A, FOSL2, LOC100130856, ACTG1P4, VCPKMT, SEMA6B, RNASEH1, CCDC112, NR4A3, SLC34A2, TEK, GRIA2, AUNIP, ZNF667, TBC1D10A, MET, USP46, TNNI3, USP12, KIAA1671,
AZU1, GTF2H5, CRYGD, TMEM244, DOK6, OR4D10, HELZ2, GRIN3A, TTC3, SLC67A1-AS, TNP2, NPM3, SUPT3H, CCDC171, BCL11A, GNAQ, FAM149A, ESD, TTC9, TMOD2, DIAPH2, LOC650157, LYRM9, GDI1, GPR22,
SLC16A2, HTR4, SEMA4B, CSHL1, SEPHS2, TRUB1, PGBDF, ZFP69B, CRYGA, DYNC2LI1, KCNAB1, TEDC2, CNTNAP3, SIGLEC11, ZNF467, KRTAP22-1, SLC8A1, SIGLEC6, VPS9D1, RPL26L1, NOVA2, ACADL, TRAPPC6B, LHFPL5, ATP2C2,
TBX10, STRN4, WFDC12, LDHC, LMO7, CELSR2, AFAP1-AS1, AGAP2, SAA1, WFS1, FAM25C, EPHA5, APOA4, ZNF239, CR2, CHPF, ANOS1, NANOS3, ASNS, CTAGE1, MIA2, CRYBB3, ENDOU, AKAP7, MCOLN3,
PCDHGC5, TMEM255B, SDK2, NKD2, MRC1, CRYM, DDX10, SLC24A3, IBSP, GRM5, HTR1A, ANO3, RSPH4A, RTN4RL1, VDAC1P1, NDUFS5, AP2B1, ZNF277, IRF8, LRP3, DHRS3, IRS2, IGFBP3, MAP2, EPB41L4A-AS2,
STAP2, CHCHD6, LDOC1, DSCAML1, PRSS35, SCO2, SYNJ1, AKNA, WDR47, PPME1, GPR15LG, CYFIP2, NLGN3, FAM30A, REEP6, DSCR4, MKI67, FAM171B, DKFZp434L192, DDX20, CPLX2, ATXN10, LOC100128979, EVX1, B3GNT7,
LOC391334, PVT1, TRIM36, SUB1, PARP8, CIBAR1P2, LMTK3, BMS1P4, STX7, HBQ1, CDK5R1, NUDT1, CD86, TRMT61A, NUTM2F, SHISA5, ZNF746, CPE, P2RX2, CFAP221, KRT222, PRR34, GSC2, FAM174B, MAN1A2,
S1PR4, SLC2A4, RP9P, SEPTIN3, PCDHB1, ANKRD20A8P, RTN3, CDH11, C11orf97, SLIT1, NEU2, ADAMTS19, MYPOP, GRID1, FOXD4L3, SLC39A2, ST6GALNAC5, RNF6, NOCT, SNX33, HNMT, CLEC4G, TLNRD1, SEZ6L, AAK1,
DMWD, PRKAG2, OR10G3, ZNF703, CMIP, TRIM49B, MMD, BAIAP2, BDKRB1, SIRPB1, BCAP29, ARMC5, CTAGE6, SOFU1, SLC17A8, PRSS12, DHH, TP53RK, SLCO1C1, C1orf52, GALM, HTR3A, ANAPC1, COG5, LIAT1,
DPYSL4, FOCAD, VPS37B, SH3RF3, GPRASP1, ATP6V1H, PRR29, AK5, NDFIP1, NCAN, ATP13A5, DNAJC14, RAPGEFL1, GPR78, TG, CATSPERZ, BHLHE40, ANKRD20A7P, DDX10P2, PP14571, ROBO3, SLC30A9, COLCA1, DHDH, RSAD2,
MPHOSPH6, GOLGA7B, PTGR1, DPP6, RAPSN, MRPL1, MINK1, SPMIP3, GGNBP1, TSKU, TDRD9, GPHA2, GML, KCNMB2, NKX1-2, UBQLN2, THEMIS2, KCNK4, PDZD11, CHST7, CEACAM20, VWA7, TTC16, ZNRF4, MTUS2,
KCNJ1, POTEKP, ITFG1, PDE1A, C2CD4B, PPP1R11, RAMP1, TDRD5, BABAM2, PTPN7, SEMA3D, SNAP25, IQCJ, DLG3, ATP5PDP3, NAP1L2, SLC25A16, PALMD, KCTD13, ACBD4, DRAXIN, MTMR1, LRRC56, KCNG2, LRP11,
LOC401777, LONP2, PFN3, UBLCP1, RANBP3L, RFX1, SLC8A3, CNFN, ALKAL2, POLR2A, IQSEC2, ZPR1, DCLK3, KIFBP, ATP5PB, MSH3, PIK3CD, POLR2F, GNAZ, SLA, TMEM150C, GMDS, CES3, NAALAD2, DCTN1-AS1,
PLPPR2, LCE3A, PPT1, ADAMTS14, RHPN1, SLC10A1, EFNB3, FAM86B3P, NEUROD6, CHCHD10, VGLL3, RIMBP2, TBC1D26, CTNND1, WDR37, DLGAP4, ATL1, SMIM1, LINC00239, NDUFS5P7, PPP3R1, TCERG1L, RDH14, SLC2A9, DDX41,
CNIH3, FFAR1, SLC1A1, CYP4F35P, CCDC43, UNC93B5, FHL3, ITGA9, ENTREP2, VAMP2, TOLLIP, CCDC92, GPRASP2, FGA, TMEM179, MAPKAPK5

Low expression (853):
RGS6, SMAD1, TGDS, PGAM2, FRAT1, UBXN7, RBM8A, CEP44, RCAN3, ZSCAN9, PCBP3, THEM4, ORMDL1, TCEA3, ABCB10, IFNLR1, PARD6B, MAT2A, TTC27, ZBTB25, RPGR, MGC27382, SMAD9, ZNF618, KLHL20,
ZNF518A, ZNF322, NBPF4, ETAA1, SPECC1L, NEK9, ZKSCAN8, PYROXD1, TGOLN2, C3orf62, STK38L, MAPK6, MKRN2, BTBD7, ZFYVE26, NKAP, ARID2, SFR1, IVD, RFESD, CBLN1, ZNF227, ZNF611, MFSD11, PARPBP,
WBP4, MPDZ, CSNK1A1, PCBP1-AS1, ZSCAN16, DACH1, DNALI1, RC3H1, GRB10, POT1, CHST6, TBCCD1, TRIM52, HSPBAP1, ACTR8, EXTL2, THAP2, C19orf18, ARF6, ABCD4, STAG2, FANCE, STAT3, ZNF506, TXNIP,
COL13A1, IBTK, ANKS3, AGO3, DCBLD2, ZNF827, RGS16, TCP11L2, POGLUT2, ATP11B, CCDC9B, DNAJB6, ONECUT2, USP47, MTPAP, GK5, NOL11, TPD52L2, SPART, SMC5, ARL5A, THAP6, PPFIA1, CYGB, KHNYN,
KIZ, APLNR, ZMYM5, CEP97, TRPV1, GATAD1, TSG101, UQCC3, ZBTB34, DNAJC21, LOC100268168, REPIN1, USP13, GAA, SERPINI2, BAZ2B, TBC1D15, YIF1A, NIPAL3, XBP1, GCC1, XPO4, MSRB3, PTPMT1, MSH6,
KRT18, TIMMDC1, DIPK2A, PTPRK, H2AZ2, KLHL27, GPR171, PLCB4, SEC22C, TFB1M, SPHAR, OGFOD3, P3H4, INIP, RPS6KA5, GATD3, KATNA1, MICALL2, HDAC6, SLC15A4, STX16, AKR1C1, LOC649294, TBC1D2, ARHGEF17,
ARSK, SGPL1, STX8, SLC36A4, CCDC136, DDX27, MKLN1, ZBED8, KRTAP19-2, DFFB, MGAT5, HSD17B7, LOC100130700, SMAD4, DNAAF2, PIK3R3, MED30, ACVR2B, ASPRV1, OPTN, OSER1, HSD17B7P2, BMI1, DDX39A, CASP8AP2,
NSRP1, CITED4, PHF8, SLC38A10, HMGB2, ARL6IP5, FSTL5, AVPI1, ZNF599, ZDHHC2, POLDIP3, LOC645195, SDSL, PCBD1, DONSON, LOC100131564, PTCH1, BCAR3, MACROD1, SLC9A8, EEF1D, AFG2A, SDHAF2, MRPL39, SPAG9,
GTF3C3, ZNF222, ZKSCAN1, UPF1, DNAJB2, DNAJC1, HTATSF1, GLIPR2, TRMO, LOC100272217, LRCH3, SELENOF, TMED4, CNPY4, EIF3J-DT, NUMA1, TCEAL3, CDC26, UPF3B, HPCAL1, MTERF1, ARFGEF3, LOC389834, CUX1, DDIT3,
ECI1, GZMH, METAP2, BLM, GARRE1, CHD1L, ARHGEF39, ZNF568, PPA1, MEIS1, ZNF234, POLH, CD276, ANXA2P1, STX18, STN1, FCF1, TCEAL6, RBCK1, POLK, INTS2, PPP1R3B, MRPL38, ZNF410, ZNF660,
SNRNP35, CCS, ZNF784, ZFP2, LYST, SAXO6, ZNF490, SMNDC1, P4HB, SPATS2L, ZNF630, SNX29P2, RIOK2, MYO9B, C2orf76, TMEM18, DTYMK, PCBP1, NT5C, SNX21, PTPN21, HPS4, ADIPOR2, MAP4K5, ZNF451,
ANP32BP1, ZNF407-AS1, TRPM3, RESF1, CDC73, AAMDC, FANCC, FEM1C, GZF1, GADD45B, DTNBP1, ST3GAL4, AKAP9, SETD9, PLEKHB2, PRRC2C, EIF4B, RCL1, OXA1L, RTCB, YJU2B, IWS1, DUSP16, ARHGAP17, CYP2R1,
KBTBD2, DDX19B, USP16, CD59, DPF3, FDXR, PRMT9, ZNF484, UBAP1L, SV2C, LMBRD1, PLA2G4C, SNRPD3, RRM1, DEK, RBBP8, ESCO1, ANKRD10, MITD1, CDC42SE1, TGFBI, NEMP1, ZNF205-AS1, NTAQ1, SEC61A1,
ECHDC2, TXNRD3, SLC39A1, ARFGEF1, FBXL5, ESYT3, C14orf93, IGIP, LOC283701, PRKY, KLF12, TRNAU1AP, FLYWCH1, TPR, PDIA4, TULP3, PGBD2, WDR36, PRPF38A, RND2, ZFP90, NOD1, HPS5, RBM23, TIRAP,
LIMA1, SMG6, ARMCX6, MCM8, ASB5, TRIM39, LOC81691, PAGR1, MTMR14, C5orf15, BPTF, AFF1, CHD6, NUP160, RNF19A, DERL2, UTP14A, PRKAB2, SEMA4D, PIM1, CFAP53, TMCO6, UTP14C, IER3IP1, WSB1,
SNAPIN, ANGPT1, MRPL22, SAMD13, PTPRM, DKK1, CREB3L4, MEI1, EXOSC8, PPIL3, LOC100132705, JKAMP, CSK, SLC7A14, GALNS, DENND5A, MGP, ELF2, ACO1, NVL, EPM2AIP1, LOC389332, MAK16, RNF144A, PROX1,
HSCB, SNAP23, LSM14A, KRABD2, PAG1, ALG9, ZBTB38, AMER1, ARHGAP29, AXIN2, ZC3H8, PRKX, ZXDC, PHACTR4, DPY19L2P3, TMEM39A, AGPS, HAT1, SMC3, SLC11A2, SLF2, HACD1, CCNL1, PPFIBP2, UBTD1,
ZNF300P1, NUP62, PURA, TTC7A, SEPHS1, ELP1, RDH5, CD44, MAN1B1, RILPL1, MON2, KCTD9P6, EGFEM1P, ALG5, POLD1, KLHL24, HNRNPM, CCDC107, TRIM26, SYT9, TMEM185A, NASP, MYT1, NFKB1, USP48,
RBP1, TRAPPC4, C9orf72, LYG1, ANKHD1, EXT2, SGCZ, CYP20A1, THAP7-AS1, TOB2, STPG1, CRY1, TARDBP, DGLUCY, TAS2R14, STARD9, RALGDS, GNRH1, GGACT, SLC2A8, DET1, FAIM, KDM7A, DRAM2, CDKN1B,
DORIP1, NCBP3, ICE2, IFIT1, DNMT3B, ZNF175, HMBOX1, CD247, PRPF18, MMAB, ING3, TMPO, ATPSCKMT, ATXN2, LOC100133920, LSM6, ACSM3, GXYLT1, TUT4, SOAT1, OTULIN, DLG5, CRTC2, MVK, RORA,
DENND2D, SEC22A, AGAP1, MTERF2, SERTAD2, DCAF13P3, TMTC2, IL11, CHD4, NOP53, SLC25A39, TBC1D9B, INTS13, GPR137C, BRWD3, TRIM66, TXNL4B, ADAMTSL2, JMJD6, EEF1A1P24, MRPS31, NKAPP1, NUP98, MXI1, CPQ,
KLRB1, ZKSCAN8P1, PHF2, GCK, CRABP1, MTRF1L, MTFR1, GFAP, CIAO2A, SNX9, HYAL2, ITGAE, METTL25B, WDFY1, SZT2, NUFIP2, RCC1L, CTSK, ANKRD35, PATJ, CASP3, PSG11, NHLRC3, RPL4, AFG1L,
CASC3, MAGEC1, FAM20C, ANKAR, CLGN, SUMF2, GATD1, CARD19, SRRT, UBXN10, RPL17, HOOK3, YOD1, VPS26A, LRRC37A17P, TEX30, ALG10, KIAA1328, SMAD2, RB1, ZNF322P1, ZNHIT6, NUP54, LOC100130357, APOO,
CPEB4, DCAF16, CREBZF, GOLGA2P5, NSMCE2, SUPT7L, SPCS3, H1-6, PLPP1, USP40, FBXL13, RPSAP52, THG1L, EDF1, TEX261, LDLR, GUSBP3, TMEM237, DHRS12, SELENOK, USPL1, HS1BP3, MICAL3, SSR4P1, IGF2R,
GTF2IRD1, B3GALNT2, ZNF521, CPT2, SLC25A43, FAM114A2, LZTS2, PAICS, LDLRAD4, KLHDC1, LOC642441, EIF1, NUDT2, KLLN, TNPO1, NPY2R, CDK11A, DDIT4, LOC100289361, PIN4P1, ERCC4, DHX16, EPC1, CYTH1, RASSF1,
AGBL5, H2BW4P, PHF19, TMEM59, ATAD2B, ADARB1, GRIA4, C2orf92, CFL2, BKGD, WDR6, TMEM231, LOC730101, PPP1R3E, RPSAP9, PSMB1, DHX15, LCOR, MIS12, LUC7L2, ACAT1, STRIP2, RNF216, MANBA, RNF149,
BAZ2A, PRDM4, SLC9A5, UNC119B, SLC9B1, MDM2, H3-3A, NFATC3, BLOC1S5, RAP1A, PDLIM2, MSANTD4, ST18, TINF2, TMEM138, LOC100287869, DKFZP586I1420, PELO, RBM39, DNMBP, CCDC89, PAF1, AATF, WDCP, ACYP1,
TNKS, GNAS, PCBD2, ZNF507, TP53I3, TJP2, BCAR1, CGRRF1, MTCL1, TMEM14C, TMEM245, IRF3, GCN1, COG2, SKIC3, TMEM50B, RCBTB2, KCTD9, EPB41, ZNF684, ZFY, ZNF280C, LINC01341, HMGCL, RPL5,
NKTR, ALG11, YEATS2, TYK2, RAB27A, BHLHE41, RIOK3, ACADS, PAAF1, BAG1, ZNF397, TMEM267, HACD3, SLTM, PIK3IP1, CD274, SGMS2, C1R, TAF1, FSTL4, SYNCRIP, NME9, CYBC1, SPATA20, ZNF731P,
EXPH5, CLN6, FOXN2, ATP11C, TAF1A, RBBP4, USP37, TGM1, APOBR, GRHPR, COX15, XRCC1, TSPAN33, SPAM1, MSANTD2, FLJ16124, LOC730234, MAML1, LINC00999, KRT18P65, ZNF765, TRMT61B, AQP1, LYSMD1, NINJ1,
MAGED2, WAC, RETSAT, SPPL2A, ZFP30, ZNF596, SLC38A9, TAFAZZIN, CHSY1, LOC100131170, RBAK, PAN2, SCAND3, INVS, PALB2, ZNF334, PSMD9, ANP32B, CCAR1, PHF3, RPL22L1, OFD1, TPRKB, TSPAN8, ARL5B,
FGF20, TMEM260, ASB13, MYO1C, ORC2, RNH1, ABHD14B, AQP11, MAP2K2, RPSAP15, JADE1, VPS4B, METTL14, PNPT1, FST, UNG, SFI1, DICER1, FOXO4, RABGGTB, ELAC2, TSPAN9, WNK3, LOC100129616, CLCN2,
FBXO28, CC2D1B, SLC9B1P1, PIGH, NCOA3, HELQ, LOC100133150, CTSZ, TRPC4AP, POMT2, ALAD, DMTF1, FHIP2B, CFAP418, LAMC1, ZNFX1, PIM3, ISOC2, LOC646870, GPATCH8, NRN1L, RPS3, PDK1, ECM2, ZNF664,
NCAPD3, SLC26A2, GRK5, COL21A1, CLN5, PI4K2A, SSH1, LOC283788, DHX36, ZFYVE19, SMIM15, CDH7, MEGF10, EZH1, NXF1, TMEM64, CUL4A, ZNF514, INSIG1, SLC2A11, PER3, TMSB15B, EVA1C, CPAP, TEKT4,
LINC01000, ZMYND8, PIGT

Gene set: subiculum, right
